GO term: regulation of opsonization
Species: Homo sapiens
Database: Gene Ontology annotations
Description: Any process that modulates the frequency, rate or extent of opsonization.
Identifier: GO:1903027
Parent terms: is a regulation of immune effector process; is a regulation of cellular process
Regulates: regulates opsonization
Child terms with annotated genes: positive regulation of opsonization (16)
Aspect: biological process
Evidence codes: IDA direct assay

Genes annotated directly (2):
- C4BPB (complement component 4 binding protein beta): involved in, IDA PMID:22333221
- C4BPA (complement component 4 binding protein alpha): involved in, IDA PMID:22333221

Further genes annotated to more specific terms (16):
- C4B (complement C4B (Chido/Rodgers blood group))
- PLA2G5 (phospholipase A2 group V)
- FCN2 (ficolin 2)
- COLEC10 (collectin subfamily member 10)
- MYO18A (myosin XVIIIA)
- COLEC11 (collectin subfamily member 11)
- C3 (complement C3)
- MBL2 (mannose binding lectin 2)
- FCN3 (ficolin 3)
- C4A (complement C4A (Chido/Rodgers blood group))
- FCN1 (ficolin 1)
- CFB (complement factor B)
- MASP1 (MBL associated serine protease 1)
- C2 (complement C2)
- MASP2 (MBL associated serine protease 2)
- CFP (complement factor properdin)
